Organism: Homo sapiens
Source: miEAA, GO Annotations indirect mature

microRNAs (210):
hsa-let-7a-5p hsa-let-7b-5p hsa-let-7c-5p hsa-let-7d-5p hsa-let-7e-5p hsa-let-7f-5p hsa-let-7g-5p hsa-let-7i-5p hsa-miR-101-3p hsa-miR-103a-3p hsa-miR-107 hsa-miR-1197 hsa-miR-1237-3p hsa-miR-1238-3p hsa-miR-124-3p hsa-miR-1247-3p hsa-miR-1253 hsa-miR-1264 hsa-miR-1277-5p hsa-miR-128-3p hsa-miR-1281 hsa-miR-1283 hsa-miR-1297 hsa-miR-1304-3p hsa-miR-130a-3p
hsa-miR-130b-5p hsa-miR-1343-3p hsa-miR-135b-5p hsa-miR-136-3p hsa-miR-139-3p hsa-miR-140-5p hsa-miR-142-3p hsa-miR-144-3p hsa-miR-146a-5p hsa-miR-15a-5p hsa-miR-15b-5p hsa-miR-16-5p hsa-miR-181a-5p hsa-miR-181c-5p hsa-miR-186-5p hsa-miR-190a-3p hsa-miR-193b-3p hsa-miR-195-5p hsa-miR-196a-5p hsa-miR-196b-5p hsa-miR-1976 hsa-miR-199a-5p hsa-miR-200c-3p hsa-miR-202-3p hsa-miR-202-5p
hsa-miR-203a-3p hsa-miR-204-3p hsa-miR-204-5p hsa-miR-20a-5p hsa-miR-21-5p hsa-miR-211-5p hsa-miR-216a-3p hsa-miR-218-5p hsa-miR-223-5p hsa-miR-23a-5p hsa-miR-23b-5p hsa-miR-25-3p hsa-miR-26a-5p hsa-miR-26b-5p hsa-miR-27a-3p hsa-miR-27b-3p hsa-miR-29a-5p hsa-miR-302f hsa-miR-3140-3p hsa-miR-3153 hsa-miR-3156-5p hsa-miR-3183 hsa-miR-3192-3p hsa-miR-32-5p hsa-miR-330-3p
hsa-miR-34a-3p hsa-miR-34a-5p hsa-miR-34c-3p hsa-miR-3529-5p hsa-miR-3616-5p hsa-miR-363-3p hsa-miR-367-3p hsa-miR-3681-3p hsa-miR-3689d hsa-miR-369-5p hsa-miR-3690 hsa-miR-376c-3p hsa-miR-377-5p hsa-miR-379-5p hsa-miR-382-3p hsa-miR-3920 hsa-miR-3927-3p hsa-miR-424-5p hsa-miR-4279 hsa-miR-431-5p hsa-miR-4310 hsa-miR-4458 hsa-miR-4465 hsa-miR-4480 hsa-miR-4485-5p
hsa-miR-4500 hsa-miR-450b-3p hsa-miR-4521 hsa-miR-455-3p hsa-miR-4638-3p hsa-miR-4643 hsa-miR-4646-5p hsa-miR-466 hsa-miR-4668-5p hsa-miR-4695-3p hsa-miR-4713-3p hsa-miR-4722-3p hsa-miR-4723-3p hsa-miR-4753-3p hsa-miR-4755-5p hsa-miR-4762-3p hsa-miR-4772-3p hsa-miR-4789-3p hsa-miR-490-3p hsa-miR-497-5p hsa-miR-499a-3p hsa-miR-499b-3p hsa-miR-5006-3p hsa-miR-5011-5p hsa-miR-510-3p
hsa-miR-511-3p hsa-miR-513a-5p hsa-miR-541-5p hsa-miR-544a hsa-miR-548ae-3p hsa-miR-548ah-3p hsa-miR-548aj-3p hsa-miR-548am-3p hsa-miR-548aq-3p hsa-miR-548az-5p hsa-miR-548j-3p hsa-miR-548l hsa-miR-548n hsa-miR-548t-5p hsa-miR-548x-3p hsa-miR-5584-5p hsa-miR-5585-3p hsa-miR-5692a hsa-miR-573 hsa-miR-574-5p hsa-miR-580-3p hsa-miR-582-5p hsa-miR-6086 hsa-miR-6134 hsa-miR-619-5p
hsa-miR-623 hsa-miR-638 hsa-miR-6506-5p hsa-miR-6513-3p hsa-miR-656-3p hsa-miR-660-3p hsa-miR-670-3p hsa-miR-6715a-3p hsa-miR-6727-3p hsa-miR-6733-5p hsa-miR-6736-3p hsa-miR-6739-5p hsa-miR-6742-3p hsa-miR-6747-3p hsa-miR-6750-5p hsa-miR-6769b-3p hsa-miR-6770-5p hsa-miR-6780a-3p hsa-miR-6783-3p hsa-miR-6787-3p hsa-miR-6791-3p hsa-miR-6795-3p hsa-miR-6802-3p hsa-miR-6816-3p hsa-miR-6817-3p
hsa-miR-6822-5p hsa-miR-6826-3p hsa-miR-6829-3p hsa-miR-6831-5p hsa-miR-6832-3p hsa-miR-6838-5p hsa-miR-6851-5p hsa-miR-6852-5p hsa-miR-6867-5p hsa-miR-6873-3p hsa-miR-6880-5p hsa-miR-6881-3p hsa-miR-6887-3p hsa-miR-6888-3p hsa-miR-6890-3p hsa-miR-7110-3p hsa-miR-7111-3p hsa-miR-7157-5p hsa-miR-765 hsa-miR-766-5p hsa-miR-769-3p hsa-miR-7847-3p hsa-miR-8055 hsa-miR-8062 hsa-miR-8063
hsa-miR-8080 hsa-miR-8083 hsa-miR-8485 hsa-miR-885-3p hsa-miR-9-5p hsa-miR-92a-3p hsa-miR-92b-3p hsa-miR-939-3p hsa-miR-9500 hsa-miR-98-5p

microRNA set: ventricular compact myocardium morphogenesis (GO:0003223)
